Organism: Homo sapiens
Source: miEAA, NPInter mature

microRNAs (25):
- hsa-miR-10a-3p
- hsa-miR-10b-3p
- hsa-miR-125a-3p
- hsa-miR-125b-5p
- hsa-miR-143-3p
- hsa-miR-186-3p
- hsa-miR-199b-5p
- hsa-miR-212-5p
- hsa-miR-34a-3p
- hsa-miR-34c-5p
- hsa-miR-362-5p
- hsa-miR-379-3p
- hsa-miR-382-5p
- hsa-miR-410-3p
- hsa-miR-4319
- hsa-miR-449a
- hsa-miR-449b-3p
- hsa-miR-4644
- hsa-miR-4770
- hsa-miR-495-3p
- hsa-miR-500b-5p
- hsa-miR-532-3p
- hsa-miR-5688
- hsa-miR-6088
- hsa-miR-874-3p

microRNA set: NONHSAG030162
